Organism: Macaca mulatta
Source: Gene Ontology annotations
Aspect: biological process
Evidence codes: IEA electronic annotation

Genes annotated directly (1):
- NR1H4 (nuclear receptor subfamily 1 group H member 4): involved in, IEA

GO term: positive regulation of phosphatidic acid biosynthetic process
Any process that activates or increases the frequency, rate or extent of phosphatidic acid biosynthetic process.
Identifier: GO:1905695
Synonyms: positive regulation of phosphatidic acid anabolism; positive regulation of phosphatidic acid biosynthesis; positive regulation of phosphatidic acid formation; positive regulation of phosphatidic acid synthesis; up regulation of phosphatidic acid anabolism; up regulation of phosphatidic acid biosynthesis
Parent terms: is a positive regulation of phospholipid biosynthetic process; is a regulation of phosphatidic acid biosynthetic process
Regulates: positively regulates phosphatidic acid biosynthetic process
